GO0035116 embryonic hindlimb morphogenesis
Rattus norvegicus, miEAA, miRWalk GO mature

microRNAs (1):
- rno-miR-34a-5p
